Organism: Canis lupus familiaris
Source: Gene Ontology annotations
Aspect: molecular function
Evidence codes: IBA biological aspect of ancestor; IEA electronic annotation

Genes annotated directly (1):
- ARRB2 (arrestin beta 2): enables, IBA; IEA

Further genes annotated to more specific terms (1):
AGT

GO term: angiotensin receptor binding
Binding to an angiotensin receptor.
Identifier: GO:0031701
Parent terms: is a G protein-coupled receptor binding
Child terms with annotated genes: type 1 angiotensin receptor binding (1); type 2 angiotensin receptor binding (1)
